GO term: G protein-coupled opioid receptor signaling pathway
Species: Mus musculus
Database: Gene Ontology annotations
Description: A G protein-coupled receptor signaling pathway initiated by an opioid binding to its receptor on the surface of a target cell, and ending with the regulation of a downstream cellular process.
Identifier: GO:0038003
Synonyms: opioid receptor signalling pathway
Parent terms: is a G protein-coupled receptor signaling pathway
Child terms with annotated genes: adenylate cyclase-inhibiting opioid receptor signaling pathway (2)
Aspect: biological process
Evidence codes: IBA biological aspect of ancestor; IEA electronic annotation; IGI genetic interaction; IMP mutant phenotype; ISO sequence orthology; ISS sequence or structural similarity

Genes annotated directly (5):
- Adcy8 (adenylate cyclase 8): involved in, ISS; ISO
- Oprd1 (opioid receptor, delta 1): involved in, IBA; IEA; ISO
- Oprk1 (opioid receptor, kappa 1): involved in, IBA; IEA; ISO
- Oprm1 (opioid receptor, mu 1): involved in, IGI with Penk (part of transmission of nerve impulse) PMID:6933569; IBA
- Penk (preproenkephalin): involved in, IMP (part of transmission of nerve impulse) PMID:6933569

Genes annotated directly: involved in, IEA (16):
Mrgpra2a, Mrgpra3, Mrgpra4, Mrgpra5, Mrgpra8, Mrgpra9, Mrgprb1, Mrgprb2, Mrgprb3, Mrgprb4, Mrgprb5, Mrgprb8, Mrgprx2, Npbwr1, Oprl1, Sigmar1
